# sacral dimple

Organism: Homo sapiens
Source: Harmonizome dataset HPO Gene-Disease Associations
Set type: phenotype
Association: gene-phenotype associations by mapping disease genes to disease phenotypes
Measurement: association by data aggregation

A subtype of skin dimples presenting as an indentation in the skin of the intergluteal cleft . (Human Phenotype Ontology, HP_0000960)

Genes (45):
LIFR RAB23 TMCO1 MED12 HCCS B9D2 WNT5A NSD2 KCNK9 HIC1 CHL1 NELFA CD96 TBX2 TBX4 B3GLCT HOXA13 DCHS1 SHANK3 KMT2A NSUN2 BLM LETM1 CRBN RFC2
FAT4 MASP1 GTF2I ANK1 CLIP2 LIMK1 YWHAE GTF2IRD1 DEAF1 KANSL1 ASXL1 PAFAH1B1 ROR2 BAZ1B CNTN4 RMRP ELN LIG4 COX7B TBL2

Link: http://compbio.charite.de/hpoweb/showterm?id=HP:0000960
